Organism: Homo sapiens
Source: miEAA, NPInter mature

microRNAs (6):
hsa-miR-1470, hsa-miR-2114-3p, hsa-miR-361-3p, hsa-miR-556-3p, hsa-miR-629-3p, hsa-miR-766-3p

microRNA set: CCDC85B
